microRNA set: structural constituent of eye lens (GO:0005212)
Species: Mus musculus
Database: miEAA, GO Annotations indirect mature

microRNAs (23):
mmu-miR-122-5p mmu-miR-129-1-3p mmu-miR-129-2-3p mmu-miR-129-5p mmu-miR-149-5p mmu-miR-15a-5p mmu-miR-186-5p mmu-miR-1892 mmu-miR-1896 mmu-miR-203-3p mmu-miR-223-3p mmu-miR-3064-5p mmu-miR-3083-5p mmu-miR-3085-3p mmu-miR-3098-3p mmu-miR-30e-5p mmu-miR-335-3p mmu-miR-340-5p mmu-miR-3473b mmu-miR-378a-3p mmu-miR-5120 mmu-miR-590-3p mmu-miR-683
